peptidyl-tyrosine sulfation
Homo sapiens, Gene Ontology annotations

The sulfation of peptidyl-tyrosine residues to form peptidyl-O4'-sulfo-L-tyrosine.

Identifier: GO:0006478
Synonyms: peptidyl-tyrosine sulphation
Parent terms: is a protein sulfation
Aspect: biological process
Evidence codes: IDA direct assay; TAS traceable author statement

Genes annotated directly (2):
- TPST1 (tyrosylprotein sulfotransferase 1): involved in, TAS
- TPST2 (tyrosylprotein sulfotransferase 2): involved in, IDA PMID:23481380; IDA PMID:9733778; TAS
